# Wnt receptor catabolic process (GO:0038018)

Organism: Danio rerio
Source: FishEnrichr library GO Biological Process GeneRIF
Set type: genes linked to the term through PubMed papers that mention both

Genes (12):
- egfl7 (EGF like domain multiple 7)
- fzd7a (frizzled class receptor 7a)
- lrh1 (lrh1)
- lrp5 (low density lipoprotein receptor-related protein 5)
- musk (muscle, skeletal, receptor tyrosine kinase)
- nkd1 (NKD inhibitor of WNT signaling pathway 1)
- ror2 (receptor tyrosine kinase-like orphan receptor 2)
- sfrp2 (secreted frizzled-related protein 2)
- wnt3 (wingless-type MMTV integration site family, member 3)
- wnt3a (wingless-type MMTV integration site family, member 3A)
- wnt8a (wingless-type MMTV integration site family, member 8a)
- zmiz2 (zinc finger, MIZ-type containing 2)
